Relations of Homo sapiens TMEM143 in MSigDB transcription factor motif sets, through Pathway Commons

TMEM143 has its expression controlled by ATP12A; E2F1; E2F4; NRF1; RB1; TFDP1; TFDP2.